Disease: Dravet syndrome
Species: Rattus norvegicus
Database: Rat Genome Database disease ontology annotations
Description: A developmental and epileptic encephalopathy characterized by onset of seizures that are usually refractory to treatment in the first year of life after normal early development and impaired psychomoter development starting around the second year of life that has material basis in heterozygous mutation in the SCN1A gene on chromosome 2q24.
Identifier: DOID:0080422
Synonyms: DEE6; DEE6A; developmental and epileptic encephalopathy 6; developmental and epileptic encephalopathy 6A; Dravet syndromes; early infantile epileptic encephalopathy 6
Parent terms: is a infancy electroclinical syndrome; is a early infantile epileptic encephalopathy; is a autosomal dominant disease; is a developmental and epileptic encephalopathy; is a Myoclonic Epilepsies
Evidence codes: ISO sequence orthology; ISS sequence or structural similarity

Genes annotated directly (7):
- Brat1 (BRCA1-associated ATM activator 1): ISO from ClinVar PMID:22279524
- Med27 (mediator complex subunit 27): ISO from ClinVar PMID:25741868
- Nprl3 (NPR3-like, GATOR1 complex subunit): ISO from ClinVar PMID:25741868
- Scn1a (sodium voltage-gated channel alpha subunit 1): ISO from OMIM; ISO from ClinVar PMID:10486327; ISO from ClinVar PMID:11254445; 1 more
- Scn2a (sodium voltage-gated channel alpha subunit 2): ISO from ClinVar
- Scn9a (sodium voltage-gated channel alpha subunit 9): ISO from ClinVar PMID:19763161
- Snx27 (sorting nexin 27): ISO from ClinVar PMID:16199547; ISO from ClinVar PMID:17576681
